# protein processing

Organism: Homo sapiens
Source: Harmonizome dataset GO Biological Process Annotations 2015
Set type: biological process

Any protein maturation process achieved by the cleavage of a peptide bond or bonds within a protein. Protein maturation is the process leading to the attainment of the full functional capacity of a protein. (Gene Ontology, GO_0016485)

Genes (205):
CYCS, TNFRSF10A, AZU1, PCSK9, AIFM1, TNF, ATG4D, FSHB, PSEN2, ANPEP, VPS37D, CLN3, TRAF2, MTCH1, PCSK1N, IFI27, XDH, LHB, METAP2, ATG4C, POMC, CTSS, NMT2, GZMH, CASP10,
P2RX1, ZMPSTE24, IHH, PTCH1, ECE1, PSEN1, TNFSF15, CORIN, DLC1, TNFRSF10B, ADAMTS3, AFG3L2, PLAT, CGA, ATG4A, PRSS12, C2CD3, BCL2L10, REN, VPS37A, KLKB1, CASP9, LCK, PSENEN, CASP14,
SPCS2, MME, NLRP12, EIF2AK3, FADD, CPE, PIDD1, COL4A3, CPA3, CMA1, CTSH, MAP3K5, CASP1, RACK1, ENPEP, CRADD, PCSK2, H2BC1, FAS, HTRA2, ATP6AP2, PRSS3, DIABLO, SNCA, CTSZ,
CTSE, NGF, KLK6, APOH, IFT172, VPS28, ACE, SHH, NKX3-1, PDCD2, BEX3, FURIN, RCE1, CASP7, GZMB, UBC, JAK2, CIDEB, NLRP1, MIPEP, FKRP, EGLN3, SPCS3, CTSG, UBB,
MMP14, SPCS1, KLK13, TSG101, CASP2, UBA52, TYSND1, ACER2, BID, STOML2, MUL1, BOK, RPS27A, TMPRSS9, OMA1, PYCARD, GGT1, BAK1, LONP2, NOD1, PMAIP1, VPS37B, PARP1, VPS37C, S100A8,
CASP8AP2, IMMP2L, CASP3, SENP1, FASLG, SMAD3, XPNPEP3, TMPRSS2, ANP32B, ROBO1, PCSK6, BCL2L13, DAP, DYNC2H1, CTSV, ACE2, CASP8, CLN5, NLRP3, APAF1, FXN, ECE2, F12, ADAMTS2, F2R,
P2RX7, CYFIP2, HIP1, NLRC4, ATG4B, ASPRV1, TSHB, PML, BACE2, PCSK1, GLI3, FAM162A, ERO1B, TBC1D10A, ADAMTS13, BAX, CCK, HSPD1, PERP, PDCD6, IFI16, NCSTN, RPS27L, S100A9, USP17L2,
IFT57, ASPH, RIPK1, PCSK5, HSPE1, SCG5, PCSK7, SEC11C, DHCR24, PPARG, CAPN2, SEC11A, F11, TRADD, CARD8, CUZD1, F3, MAPK9, CFLAR, APH1B, TNFSF10, VCP, PIK3C3, SRGN, PTHLH,
BAD, IMMP1L, AGT, CDKN1B, APH1A

Link: http://amigo.geneontology.org/amigo/term/GO:0016485
